Organism: Danio rerio
Source: FishEnrichr library Phenotype GeneRIF
Set type: genes linked to the term through PubMed papers that mention both

Genes (15):
notch1b, hoxd4a, kdm1a, ncor1, ncor2, smoc2, vegfaa, gpr183a, notch1a, aggf1, rspo1, wnt16, notch3, etsrp, hoxb4a

Set: hemangioblast cell differentiation
